Compounds and their targets, DGIdb
Organism: Homo sapiens

TRIFORINE: AR (DTC)
ORTHO-METHOXYCINNAMALDEHYDE: AR (DTC)
BETAMETHASONE BUTYRATE PROPIONATE: AR (DTC)
4-NITROANILINE: AR (DTC)
MONENSIN SODIUM: AR (DTC)
CHLORALIN: AR (DTC)
3-((2,4-DICHLOROPHENYLTHIO)METHYL)BENZOATE: AR (DTC)
FENCHLORAZOL-ETHYL: AR (DTC)
NSC-747265: AR (DTC)
TOMATINE: AR (DTC)
MEZLOCILLIN: AR (DTC)
APRINDINE HYDROCHLORIDE: AR (DTC)
EPITIOSTANOL: AR (DTC)
DIMETHYLAMINOETHANOL: AR (DTC)
PHENYL SALICYLATE: AR (DTC)
THIOPHENE: AR (DTC)
BROMUCONAZOLE: AR (DTC)
ZINC 02058890: AR (DTC)
TAZOBACTAM SODIUM: AR (DTC)
TILNOPROFEN ARBAMEL: AR (DTC)
CEFPODOXIME PROXETIL: AR (DTC)
DITHIANON: AR (DTC)
TRIMETHYL-OCTADECYL-AMMONIUM CHLORIDE: AR (DTC)
EXIFONE: AR (DTC)
PHENYLETHYL ALCOHOL: AR (DTC)
SULFACARBAMIDE: AR (DTC)
BENAZEPRIL HYDROCHLORIDE: AR (DTC); ACE (inhibitor; ChEMBL)
PYRIDOSTIGMINE BROMIDE: AR (DTC); ACHE (inhibitor; ChEMBL)
LINURON: AR (DTC); AHR (DTC)
5-NITROACENAPHTHENE: AR (DTC); ALDH1A1 (DTC)
SULISOBENZONE: AR (DTC); ALDH1A1 (DTC)
OCTAVERINE: AR (DTC); ATAD5 (DTC)
2-AMINOFLURENE: AR (DTC); BAZ2B (DTC)
PRULIFLOXACIN: AR (DTC); CCL18 (inhibitor; ChEMBL)
CANNABINOL: AR (DTC); CNR1 (agonist; GuideToPharmacology); GGT1 (NCI)
ALPHA-TOCOPHEROL ACETATE: AR (DTC); CXCL8 (NCI)
TEBUCONAZOLE: AR (DTC); CYP3A4 (DTC)
COUMAPHOS: AR (DTC); CYP3A4 (DTC)
PROPANIL: AR (DTC); CYP3A4 (DTC)
PYRAZOPHOS: AR (DTC); EHMT2 (DTC)
